GO term: L-histidine catabolic process
Species: Nakaseomyces glabratus CBS 138
Database: Gene Ontology annotations
Description: The chemical reactions and pathways resulting in the breakdown of L-histidine.
Identifier: GO:0006548
Synonyms: histidine breakdown; histidine catabolism; histidine degradation
Parent terms: is a amino acid catabolic process; is a aromatic amino acid catabolic process; is a imidazole-containing compound catabolic process; is a proteinogenic amino acid catabolic process
Aspect: biological process
Evidence codes: IDA direct assay; IMP mutant phenotype

Genes annotated directly (1):
- ARO8 (bifunctional 2-aminoadipate transaminase/aromatic-amino-acid:2-oxoglutarate transaminase): acts upstream of or within, IDA PMID:24728193; IMP PMID:24728193
